# retinitis pigmentosa 108

Organism: Rattus norvegicus
Source: Alliance of Genome Resources disease annotations
Evidence codes: IEA electronic annotation

A retinitis pigmentosa that is characterized by onset of symptoms later in life (fourth to fifth decades) and that has material basis in homozygous or compound heterozygous mutation in the SAXO6 gene on chromosome 12q15. Most affected individuals experience photophobia and reduced visual acuity, and funduscopy shows the typical changes of RP, with optic disc pallor, retinal vessel attenuation, and bone-spicule pigmentary changes in the midperiphery.

Associated genes (1):
- Saxo6 (stabilizer of axonemal microtubules 6): implicated via orthology, IEA based on SAXO6 (Hsa)

Identifier: DOID:0051101
Synonyms: RP108
Parent terms: is a autosomal recessive disease; is a retinitis pigmentosa
